# Foxd1 (forkhead box D1)

Organism: Mus musculus
Source: TFLink, small- and large-scale evidence

Targets (2):
Pgf Lhb
